6-phosphofructokinase complex
Rattus norvegicus, Gene Ontology annotations

A protein complex that possesses 6-phosphofructokinase activity; homodimeric, homooctameric, and allosteric homotetrameric forms are known.

Identifier: GO:0005945
Parent terms: is a transferase complex, transferring phosphorus-containing groups; part of cytosol
Aspect: cellular component
Evidence codes: IBA biological aspect of ancestor; IEA electronic annotation; ISO sequence orthology

Genes annotated directly (3):
- Pfkl (phosphofructokinase, liver type): part of, IBA; IEA; ISO
- Pfkm (phosphofructokinase, muscle): part of, IBA; ISO
- Pfkp (phosphofructokinase, platelet): part of, IBA
